Organism: Mus musculus
Source: Alliance of Genome Resources curated wild-type expression (part 1 of 2)
Aspect: anatomical structure

Genes expressed here (706):
- Bmp5: (TS23, RNA in situ) PMID:21267068
- Daam2: (TS23, RNA in situ) PMID:21267068
- Spp1: (TS23, RNA in situ) PMID:12033735; (TS24, RNA in situ) PMID:11685542; 7 more
- Frk: (TS23, RNA in situ) PMID:21267068
- Fam180a: (TS23, RNA in situ) PMID:21267068
- Cthrc1: (TS23, RNA in situ) PMID:21267068
- Slc26a2 (solute carrier family 26 (sulfate transporter), member 2): (TS23, RNA in situ) PMID:21267068
- Ihh: (TS25, RNA in situ) PMID:9486541; (TS22, RT-PCR) PMID:8937649; 4 more
- Zfp462: (TS23, RNA in situ) PMID:21267068
- Ca3: (TS23, RNA in situ) PMID:21267068
- Srsf2 (serine and arginine-rich splicing factor 2): (TS21, RT-PCR) PMID:40071146
- Runx2: (TS24, RNA in situ) PMID:9182762; (TS25, immunohistochemistry) PMID:16636074; 13 more
- Piezo1: (TS22, immunohistochemistry) PMID:38619396; (TS24, immunohistochemistry) PMID:38619396; 2 more
- Acan: (TS26, RNA in situ) PMID:10580848; (TS23, RNA in situ) PMID:10580848; 2 more
- Col1a1: (TS21, RNA in situ) PMID:20193675; (TS21, RNA in situ) PMID:33219434; 9 more
- Fras1: (TS23, RNA in situ) PMID:21267068
- Lss: (TS23, RNA in situ) PMID:21267068
- Cyp20a1: (TS23, RNA in situ) PMID:21267068
- Faap100: (TS23, RNA in situ) PMID:21267068
- Ndfip1 (Nedd4 family interacting protein 1): (TS23, RNA in situ) PMID:21267068
- Prcp: (TS23, RNA in situ) PMID:21267068
- Uchl5: (TS23, RNA in situ) PMID:21267068
- Vav2: (TS23, RNA in situ) PMID:21267068
- Stt3a (STT3, subunit of the oligosaccharyltransferase complex, homolog A (S. cerevisiae)): (TS23, RNA in situ) PMID:21267068
- Mmp2: (TS21, RT-PCR) PMID:9108368; (TS21, RNA in situ) PMID:9108368; 6 more
- Atp8b2: (TS23, RNA in situ) PMID:21267068
- Insig1: (TS23, RNA in situ) PMID:21267068
- Vgll2: (TS24, RNA in situ) PMID:12376544
- Col8a1: (TS23, RNA in situ) PMID:21267068
- Myc: (TS23, RNA in situ) PMID:21267068
- Epb41l1: (TS23, RNA in situ) PMID:21267068
- Dlc1 (deleted in liver cancer 1): (TS23, RNA in situ) PMID:21267068
- Cd200: (TS23, RNA in situ) PMID:21267068
- Rab27b: (TS23, RNA in situ) PMID:21267068
- Foxp2: (TS23, RNA in situ) PMID:21267068
- Mmp14: (TS23, RNA in situ) PMID:8743942; (TS23, immunohistochemistry) PMID:8743942
- Serpinh1: (TS26, RNA in situ) PMID:9853961
- P3h4: (TS23, RNA in situ) PMID:21267068
- Nr4a1: (TS23, RNA in situ) PMID:21267068
- Tgfb2: (TS22, RNA in situ) PMID:2015789; (TS24, RNA in situ) PMID:2015789
- Slc35g2: (TS23, RNA in situ) PMID:21267068
- Satb2: (TS22, RNA in situ) PMID:21089028; (TS21, RNA in situ) PMID:21089028; 1 more
- Foxf2: (TS21, immunohistochemistry) PMID:27180663
- Sybu: (TS23, RNA in situ) PMID:21267068
- Fbln5: (TS23, RNA in situ) PMID:21267068
- Sec23a: (TS23, RNA in situ) PMID:21267068
- Iho1: (TS23, RNA in situ) PMID:21267068
- Dync2i1: (TS23, RNA in situ) PMID:21267068
- Spire2: (TS23, RNA in situ) PMID:21267068
- Mapk1: (TS21, immunohistochemistry) PMID:42060361; (TS21, western) PMID:42060361
- Aqp1: (TS23, RNA in situ) PMID:21267068
- Zfp536: (TS23, RNA in situ) PMID:21267068
- Tmem59: (TS23, RNA in situ) PMID:21267068
- Serpine2: (TS24, RT-PCR) PMID:12713735; (TS23, RNA in situ) PMID:21267068
- Smad3: (TS22, RNA in situ) PMID:11231077
- Zfp354c: (TS24, immunohistochemistry) PMID:12070276
- Rgcc: (TS23, RNA in situ) PMID:21267068
- Cmklr1: (TS22, RNA in situ) PMID:9144535
- Maf: (TS23, RNA in situ) PMID:21267068
- Shisa7: (TS23, RNA in situ) PMID:21267068
- Kctd10: (TS23, RNA in situ) PMID:21267068
- Ndrg1: (TS23, RNA in situ) PMID:21267068
- Fzd9: (TS23, RNA in situ) PMID:21267068
- Itga10: (TS23, RNA in situ) PMID:21267068
- Sim2: (TS24, RNA in situ) PMID:8812055
- Fabp5: (TS24, RNA in situ) PMID:15226823
- Rassf2: (TS25, RT-PCR) PMID:40429791
- Id1: (TS22, RNA in situ) PMID:8405673
- Lyzl4: (TS23, RNA in situ) PMID:21267068
- Kazald1: (TS23, RNA in situ) PMID:15261838; (TS24, RNA in situ) PMID:15261838; 4 more
- Hs3st2: (TS23, RNA in situ) PMID:21267068
- Gnl3: (TS23, RNA in situ) PMID:21267068
- Ccdc60: (TS23, RNA in situ) PMID:21267068
- Scd3: (TS23, RNA in situ) PMID:21267068
- Tspan11: (TS23, RNA in situ) PMID:21267068
- Runx3: (TS21, RNA in situ) PMID:16761282; (TS23, RNA in situ) PMID:16761282; 1 more
- Chst15: (TS23, RNA in situ) PMID:21267068
- Kcnj2: (TS23, RNA in situ) PMID:21267068
- Adam23: (TS23, RNA in situ) PMID:21267068
- Cds2: (TS25, RNA in situ) PMID:9889000
- Arfgap1: (TS23, RNA in situ) PMID:21267068
- Igf1r: (TS22, RT-PCR) PMID:15721138; (TS21, RT-PCR) PMID:15721138
- Inpp5d (inositol polyphosphate-5-phosphatase D): (TS23, RNA in situ) PMID:21267068
- Col24a1: (TS22, RNA in situ) PMID:12874293; (TS24, RNA in situ) PMID:12874293; 2 more
- Csn1s2a: (TS23, RNA in situ) PMID:21267068
- Tmem63b: (TS23, RNA in situ) PMID:21267068
- Rab21: (TS23, RNA in situ) PMID:21267068
- Ccl2: (TS25, RT-PCR) PMID:30684382
- Fkbp9: (TS23, RNA in situ) PMID:21267068
- Copg1: (TS23, RNA in situ) PMID:21267068
- Steap3: (TS23, RNA in situ) PMID:21267068
- Lifr (LIF receptor alpha): (TS23, RNA in situ) PMID:21267068
- Postn: (TS25, immunohistochemistry) PMID:15386274; (TS28, immunohistochemistry) PMID:15386274
- Jag2: (TS22, RNA in situ) PMID:9315665
- Mir129-1: (TS23, RNA in situ) PMID:21267068
- Esr1: (TS26, immunohistochemistry) PMID:18513276; (TS23, immunohistochemistry) PMID:18513276; 3 more
- Slc44a1: (TS23, RNA in situ) PMID:21267068
- Lrrtm3: (TS23, RNA in situ) PMID:21267068
- Cacybp: (TS23, RNA in situ) PMID:21267068
- Tm4sf20: (TS23, RNA in situ) PMID:21267068
- Zfhx4: (TS21, RNA in situ) PMID:39320016
- 1700066M21Rik: (TS23, RNA in situ) PMID:21267068
- Sdc2: (TS23, immunohistochemistry) PMID:8187643
- Psme4: (TS23, RNA in situ) PMID:21267068
- Plekha3: (TS23, RNA in situ) PMID:21267068
- Tnfsf11: (TS28, RT-PCR) PMID:17878071; (TS25, RT-PCR) PMID:30684382
- Rrm1: (TS23, RNA in situ) PMID:21267068
- Slc39a14: (TS23, RNA in situ) PMID:21267068
- Trub2: (TS21, RT-PCR) PMID:40071146
- Lncdmp1: (TS26, RNA in situ) PMID:32256524; (TS26, RT-PCR) PMID:32256524; 3 more
- Rsph1: (TS23, RNA in situ) PMID:21267068
- Thbd: (TS23, RNA in situ) PMID:21267068
- Inpp5a: (TS23, RNA in situ) PMID:21267068
- Sp7 (Sp7 transcription factor 7): (TS23, RNA in situ) PMID:19927124; (TS21, RNA in situ) PMID:26969076; 3 more
- Bmp4 (bone morphogenetic protein 4): (TS22, RNA in situ) PMID:9707326; (TS21, immunohistochemistry) PMID:8898217; 3 more
- Usp18: (TS23, RNA in situ) PMID:21267068
- Ogn: (TS23, RNA in situ) PMID:21267068
- Col5a3: (TS24, immunohistochemistry) PMID:15908193
- Snx5: (TS23, RNA in situ) PMID:21267068
- Dlx3: (TS23, RNA in situ) PMID:21267068
- Pou3f3: (TS23, RNA in situ) PMID:21267068
- Fbln1 (fibulin 1): (TS26, immunohistochemistry) PMID:8850569
- Ca13: (TS23, RNA in situ) PMID:21267068
- Kif1c: (TS23, RNA in situ) PMID:21267068
- Mef2c (myocyte enhancer factor 2C): (TS23, RNA in situ) PMID:21267068
- Ambn: (TS23, RNA in situ) PMID:21267068
- Irf6: (TS26, immunohistochemistry) PMID:30684382; (TS21, immunohistochemistry) PMID:25704602
- Podn: (TS23, RNA in situ) PMID:21267068
- Bcl2a1b: (TS23, RNA in situ) PMID:21267068
- Gabrb3: (TS23, RNA in situ) PMID:21267068
- Epb41l2: (TS23, RNA in situ) PMID:21267068
- Fam81a: (TS23, RNA in situ) PMID:21267068
- Lipi: (TS23, RNA in situ) PMID:21267068
- Cntn1: (TS23, RNA in situ) PMID:21267068
- Sod2: (TS23, RNA in situ) PMID:21267068
- Sox9: (TS21, western) PMID:40071146; (TS23, RNA in situ) PMID:17191253; 3 more
- Galnt2: (TS22, RNA in situ) PMID:11159923
- Timp1: (TS25, RNA in situ) PMID:2120112; (TS25, RNA in situ) PMID:1480037; 7 more
- Lamp1: (TS23, RNA in situ) PMID:21267068
- Mxra8: (TS23, RNA in situ) PMID:21267068
- A930018M24Rik: (TS23, RNA in situ) PMID:21267068
- Igf2r: (TS21, RNA in situ) PMID:1319896
- Dap: (TS23, RNA in situ) PMID:21267068
- Fasn: (TS23, RNA in situ) PMID:21267068
- Ceacam1 (CEA cell adhesion molecule 1): (TS22, RNA in situ) PMID:2133556; (TS27, RNA in situ) PMID:2133556; 1 more
- Ostm1: (TS27, RNA in situ) PMID:12627228; (TS28, RNA in situ) PMID:12627228
- Fbxo4: (TS23, RNA in situ) PMID:21267068
- Herpud1: (TS23, RNA in situ) PMID:21267068
- Sgcd: (TS23, RNA in situ) PMID:21267068
- Bsg: (TS21, RT-PCR) PMID:20369361
- Slc8a3: (TS23, RNA in situ) PMID:21267068
- Tspan6: (TS23, RNA in situ) PMID:21267068
- Tspo2: (TS23, RNA in situ) PMID:19729679
- Gpr137b: (TS23, RNA in situ) PMID:21267068
- Rbm46: (TS23, RNA in situ) PMID:21267068
- Arsb: (TS23, RNA in situ) PMID:21267068
- Ssr1: (TS23, RNA in situ) PMID:21267068
- Myo1d: (TS23, RNA in situ) PMID:21267068
- Itgb1: (TS23, RNA in situ) PMID:21267068
- P4ha3: (TS23, RNA in situ) PMID:21267068
- Arnt: (TS21, immunohistochemistry) PMID:12068950; (TS21, RNA in situ) PMID:8589438; 1 more
- Smad4: (TS23, RNA in situ) PMID:11231077
- Eeig1: (TS23, RNA in situ) PMID:21267068
- Pycr1: (TS23, RNA in situ) PMID:21267068
- Phex: (TS23, RNA in situ) PMID:9524191; (TS24, RNA in situ) PMID:9524191; 2 more
- Mrc2: (TS23, RNA in situ) PMID:21267068
- Kank3 (KN motif and ankyrin repeat domains 3): (TS23, RNA in situ) PMID:21267068
- Psma1: (TS23, RNA in situ) PMID:21267068
- Oga (O-GlcNAcase): (TS21, RT-PCR) PMID:40071146
- Ocstamp: (TS23, RNA in situ) PMID:21267068
- Galnt5: (TS23, RNA in situ) PMID:21267068
- Pappa2: (TS23, RNA in situ) PMID:21267068
- Fgf1: (TS23, RNA in situ) PMID:21267068
- Kcnj15: (TS25, RNA in situ) PMID:10906485
- Creb3: (TS23, RNA in situ) PMID:21267068
- Bgn: (TS22, RNA in situ) PMID:33219434; (TS21, RNA in situ) PMID:33219434; 2 more
- Fos: (TS25, immunohistochemistry) PMID:8668344; (TS23, RNA in situ) PMID:21267068
- S1pr1: (TS24, RNA in situ) PMID:9226368
- Lhx4: (TS23, RNA in situ) PMID:21267068
- Foxq1: (TS27, immunohistochemistry) PMID:32943107; (TS23, immunohistochemistry) PMID:32943107; 1 more
- Egfr: (TS23, RNA in situ) PMID:21267068
- Dhrs7c: (TS25, RT-PCR) PMID:40429791
- Igf1: (TS22, RT-PCR) PMID:15721138; (TS21, RT-PCR) PMID:15721138
- Ptch2: (TS22, immunohistochemistry) PMID:34979374; (TS22, RNA in situ) PMID:34979374
- Ank (progressive ankylosis): (TS23, RNA in situ) PMID:12056852
- Dixdc1: (TS25, RNA in situ) PMID:16378754
- Adamts18 (ADAM metallopeptidase with thrombospondin type 1 motif 18): (TS23, RNA in situ) PMID:21267068
- Slc34a1 (solute carrier family 34 (sodium phosphate), member 1): (TS23, RNA in situ) PMID:21267068
- Kdelr3: (TS23, RNA in situ) PMID:21267068
- Cbfb: (TS26, western) PMID:12434152
- Ccpg1: (TS23, RNA in situ) PMID:21267068
- Mapk8: (TS21, western) PMID:40071146
- Emp3 (epithelial membrane protein 3): (TS23, RNA in situ) PMID:21267068
- Neo1 (neogenin): (TS21, RNA in situ) PMID:9441666; (TS23, RNA in situ) PMID:21267068; 3 more
- Cdkn1a: (TS22, RT-PCR) PMID:15459098
- Clk3: (TS23, RNA in situ) PMID:21267068
- Tmtc2: (TS23, RNA in situ) PMID:21267068
- Bmp6: (TS25, RNA in situ) PMID:9486541
- Rpl21: (TS24, RNA in situ) PMID:20043235
- C530043K16Rik: (TS23, RNA in situ) PMID:21267068
- Gli2: (TS23, RNA in situ) PMID:17191253; (TS22, RNA in situ) PMID:22178118
- H4c3: (TS26, RNA in situ) PMID:17191253; (TS23, RNA in situ) PMID:17191253
- Ephb3: (TS21, RNA in situ) PMID:8947026
- Wnt2: (TS23, RNA in situ) PMID:21267068
- Pex12: (TS23, RNA in situ) PMID:21267068
- Xbp1: (TS24, RNA in situ) PMID:11685542; (TS22, RNA in situ) PMID:11685542
- Thumpd3: (TS23, RNA in situ) PMID:21267068
- Krt27: (TS23, RNA in situ) PMID:21267068
- Sema6a: (TS23, RNA in situ) PMID:21267068
- Dcn: (TS22, RNA in situ) PMID:33219434; (TS22, immunohistochemistry) PMID:28824450; 2 more
- Col1a2 (collagen, type I, alpha 2): (TS24, RNA in situ) PMID:10580848; (TS21, RNA in situ) PMID:20193675; 5 more
- Prex1: (TS23, RNA in situ) PMID:21267068
- Col12a1: (TS23, immunohistochemistry) PMID:28824450; (TS22, immunohistochemistry) PMID:28824450; 1 more
- Tmod3: (TS23, RNA in situ) PMID:21267068
- Foxc1: (TS23, RNA in situ) PMID:14512019
- Trps1: (TS23, RNA in situ) PMID:18054290; (TS23, RNA in situ) PMID:21267068; 3 more
- Hspg2: (TS26, RNA in situ) PMID:26428891
- Cyp3a11: (TS23, RNA in situ) PMID:21267068
- Ankrd11: (TS22, immunohistochemistry) PMID:33996804; (TS27, immunohistochemistry) PMID:33996804
- Col20a1: (TS23, RNA in situ) PMID:21267068
- Slc30a5: (TS23, RNA in situ) PMID:21267068
- Slc9a2: (TS23, RNA in situ) PMID:21267068
- Slc9b2: (TS23, RNA in situ) PMID:21267068
- Tmem26: (TS21, RNA in situ) PMID:21980401
- Hand2: (TS22, knock-in reporter) PMID:38703044; (TS21, RNA in situ) PMID:12729557; 1 more
- Tuft1: (TS23, RT-PCR) PMID:9074935; (TS21, RT-PCR) PMID:9074935; 5 more
- Mlxip: (TS23, RNA in situ) PMID:21267068
- Pip4k2b: (TS23, RNA in situ) PMID:21267068
- Adcyap1: (TS23, RNA in situ) PMID:21267068
- Igfbp1 (insulin-like growth factor binding protein 1): (TS21, RT-PCR) PMID:15721138; (TS22, RT-PCR) PMID:15721138
- Fbxl15: (TS23, RNA in situ) PMID:21267068
- Pcolce: (TS23, RNA in situ) PMID:12393877
- Lepr: (TS23, RNA in situ) PMID:21267068
- Jdp2: (TS23, RNA in situ) PMID:21267068
- Piezo2: (TS24, immunohistochemistry) PMID:38619396; (TS27, immunohistochemistry) PMID:38619396
- Pcp4: (TS23, RNA in situ) PMID:21267068
- Cyp26b1: (TS22, RNA in situ) PMID:11744378
- Tox: (TS23, RNA in situ) PMID:21267068
- Prelp: (TS25, RNA in situ) PMID:11731272; (TS25, immunohistochemistry) PMID:11731272
- Nkd2: (TS23, RNA in situ) PMID:21267068
- Trp63 (transformation related protein 63): (TS21, immunohistochemistry) PMID:25704602
- Hic1: (TS22, knock-in reporter) PMID:21309068; (TS21, knock-in reporter) PMID:21309068
- Itgav: (TS23, RNA in situ) PMID:21267068
- Col5a1: (TS26, RNA in situ) PMID:17024418
- Zc3h7a: (TS23, RNA in situ) PMID:21267068
- Atp5if1: (TS23, RNA in situ) PMID:21267068
- Melk: (TS23, RNA in situ) PMID:21267068
- Sbf1 (SET binding factor 1): (TS23, RNA in situ) PMID:21267068
- Foxn2: (TS23, RNA in situ) PMID:21267068
- Col11a1: (TS26, RNA in situ) PMID:8563024; (TS23, RNA in situ) PMID:21267068
- Sugp2: (TS23, RNA in situ) PMID:21267068
- Plcd1: (TS23, RNA in situ) PMID:21267068
- Foxo1: (TS24, knock-in reporter) PMID:21397048
- Mpp1: (TS24, RNA in situ) PMID:17584769
- Parvb: (TS23, RNA in situ) PMID:21267068
- Casp12: (TS23, immunohistochemistry) PMID:33178702; (TS26, immunohistochemistry) PMID:33178702; 2 more
- Gale: (TS23, RNA in situ) PMID:21267068
- Sec13 (SEC13 homolog, nuclear pore and COPII coat complex component): (TS23, RNA in situ) PMID:21267068
- Get1: (TS23, RNA in situ) PMID:21267068
- Prr27: (TS23, RNA in situ) PMID:21267068
- Rap1gap: (TS23, RNA in situ) PMID:21267068
- Met: (TS21, RNA in situ) PMID:8408200; (TS23, RNA in situ) PMID:8408200
- Smad6: (TS23, RNA in situ) PMID:11231077
- Rnaset2b: (TS23, RNA in situ) PMID:21267068
- Rab11fip4: (TS23, RNA in situ) PMID:21267068
- Rufy2: (TS22, immunohistochemistry) PMID:11506704
- Gfpt2: (TS23, RNA in situ) PMID:21267068
- Mmp11: (TS23, RT-PCR) PMID:9108368; (TS22, RNA in situ) PMID:9108368
- Jmjd6: (TS21, RT-PCR) PMID:40071146
- Clint1: (TS23, RNA in situ) PMID:21267068
- Cyp51: (TS23, RNA in situ) PMID:21267068
- Rpl3: (TS21, RT-PCR) PMID:40071146
- Tanc1: (TS23, RNA in situ) PMID:21267068
- Fmod (fibromodulin): (TS23, RNA in situ) PMID:21267068; (TS22, immunohistochemistry) PMID:28824450; 1 more
- Cercam: (TS23, RNA in situ) PMID:21267068
- Fdps: (TS23, RNA in situ) PMID:21267068
- Tmem183a: (TS21, RT-PCR) PMID:40071146
- Ano10: (TS21, RNA in situ) PMID:19059364; (TS22, RNA in situ) PMID:19059364
- Elf4: (TS23, RNA in situ) PMID:21267068
- Hspa5: (TS28, immunohistochemistry) PMID:21239500; (TS28, immunohistochemistry) PMID:22527697
- Vdr: (TS24, RNA in situ) PMID:42261672; (TS22, RNA in situ) PMID:42261672; 2 more
- Cfap97d2: (TS23, RNA in situ) PMID:21267068
- Prdx6: (TS23, RNA in situ) PMID:21267068
- Hck: (TS23, RNA in situ) PMID:21267068
- Mrpl54: (TS23, RNA in situ) PMID:21267068
- P3h2: (TS23, RNA in situ) PMID:21267068
- Smad2 (SMAD family member 2): (TS21, western) PMID:40489498
- Rcor2: (TS23, RNA in situ) PMID:21267068
- Gpc1: (TS23, RNA in situ) PMID:21267068
- Tmf1: (TS23, RNA in situ) PMID:21267068
- Stim1: (TS23, RNA in situ) PMID:21267068
- Ano1: (TS23, RNA in situ) PMID:21267068
- Qki: (TS23, RNA in situ) PMID:21267068
- Smad7: (TS23, RNA in situ) PMID:11231077
- Col14a1: (TS23, immunohistochemistry) PMID:28824450; (TS22, immunohistochemistry) PMID:28824450
- Tnfrsf11b: (TS23, RNA in situ) PMID:9108485
- Mir129-2: (TS23, RNA in situ) PMID:21267068
- Igfbp3: (TS21, RT-PCR) PMID:15721138; (TS22, RT-PCR) PMID:15721138
- Creb3l1: (TS24, RNA in situ) PMID:11685542; (TS27, RNA in situ) PMID:15618518; 2 more
- Dapk2: (TS23, RNA in situ) PMID:21267068
- Mageh1: (TS23, RNA in situ) PMID:21267068
- Ndn: (TS23, RNA in situ) PMID:21267068
- Ltbp3: (TS21, RNA in situ) PMID:7730318; (TS24, RNA in situ) PMID:7730318; 1 more
- Adamts10: (TS23, RNA in situ) PMID:15355968
- Becn1: (TS24, immunohistochemistry) PMID:23793984
- Pdgfb: (TS22, immunohistochemistry) PMID:8901196
- C230057M02Rik (RIKEN cDNA C230057M02 gene): (TS23, RNA in situ) PMID:21267068
- Sost: (TS28, immunohistochemistry) PMID:21329818; (TS27, knock-in reporter) PMID:23994639; 2 more
- Ddr2: (TS23, RNA in situ) PMID:21267068
- Ndel1: (TS23, RNA in situ) PMID:21267068
- Gpr83: (TS23, RNA in situ) PMID:21267068
- Smpd3: (TS23, RNA in situ) PMID:21267068
- Col4a6: (TS23, RNA in situ) PMID:21267068
- Bacc1: (TS23, RNA in situ) PMID:21267068
- Otx2: (TS25, RT-PCR) PMID:30684382
- Cd2ap: (TS23, RNA in situ) PMID:21267068
- Hnrnpl: (TS21, RT-PCR) PMID:40071146
- Mbnl2: (TS24, RNA in situ) PMID:12915312
- Eprs1: (TS23, RNA in situ) PMID:21267068
- Tnc: (TS22, RNA in situ) PMID:33219434; (TS23, RNA in situ) PMID:21267068; 1 more
- Ephb2: (TS23, RNA in situ) PMID:21267068
- Adamts12: (TS23, RNA in situ) PMID:21267068
- Fancm: (TS23, RNA in situ) PMID:21267068
- Aspa: (TS23, RNA in situ) PMID:21267068
- Cldn11: (TS23, RNA in situ) PMID:21267068
- Mmp10: (TS22, RNA in situ) PMID:9108368; (TS21, RNA in situ) PMID:9108368; 1 more
- Csnk1g3: (TS23, RNA in situ) PMID:21267068
- Ptbp2: (TS21, RT-PCR) PMID:40071146
- Pax9: (TS23, RNA in situ) PMID:21267068
- Zbtb1: (TS23, RNA in situ) PMID:21267068
- Arf4: (TS23, RNA in situ) PMID:21267068
- Nutf2: (TS23, RNA in situ) PMID:21267068
- Shc4: (TS24, RNA in situ) PMID:22948967
- Adamts9: (TS25, RNA in situ) PMID:15939373; (TS22, RNA in situ) PMID:15939373
- Pald1: (TS23, RNA in situ) PMID:21267068
- Pbk: (TS23, RNA in situ) PMID:21267068
- Smg5: (TS21, western) PMID:40071146
- Ibsp: (TS24, RNA in situ) PMID:12033735; (TS24, RNA in situ) PMID:19587158; 11 more
- Timm50: (TS23, RNA in situ) PMID:21267068
- Mxd4: (TS23, RNA in situ) PMID:21267068
- Gfra2: (TS23, RNA in situ) PMID:21267068
- Bmp7: (TS21, RNA in situ) PMID:23891934; (TS22, RNA in situ) PMID:7605753
- Pabpc6: (TS23, RNA in situ) PMID:21267068
- Dmxl1 (Dmx-like 1): (TS21, western) PMID:41330162
- Tgfb3: (TS22, RNA in situ) PMID:2401212
- Hand1: (TS22, RNA in situ) PMID:7649392; (TS21, RNA in situ) PMID:7649392
- Fetub: (TS23, RNA in situ) PMID:21267068
- Ikbip: (TS23, RNA in situ) PMID:21267068
- Sec61a1: (TS23, RNA in situ) PMID:21267068
- Foxn4: (TS25, RT-PCR) PMID:30684382
- Adam12: (TS23, RNA in situ) PMID:21267068
- Qprt (quinolinate phosphoribosyltransferase): (TS23, RNA in situ) PMID:21267068
- Ncf1: (TS23, RNA in situ) PMID:21267068
- Katnb1: (TS23, RNA in situ) PMID:21267068
- Naga: (TS23, RNA in situ) PMID:21267068
- Ppa1: (TS23, RNA in situ) PMID:21267068
- Gli3 (GLI-Kruppel family member GLI3): (TS22, RNA in situ) PMID:22178118; (TS22, RNA in situ) PMID:18816854; 1 more
- Or10ad1c: (TS23, RNA in situ) PMID:21267068
- Ppfibp2: (TS23, RNA in situ) PMID:21267068
- Sppl2a: (TS23, RNA in situ) PMID:21267068

Structure: mandible
Identifier: EMAPA:18290
Parent terms: is a jaw bone; part of lower jaw skeleton
Child terms with annotated genes: mandible mesenchyme (26); mandible ramus (60); mandible alveolar process (6)
